# HSF2 (heat shock transcription factor 2)

Organism: Homo sapiens
Source: ChEA3 tissue library, skin
Content: genes co-expressed with the factor in samples of this tissue

Co-expressed genes (300):
ANKRD46, TRA2A, ZFAND6, CDC37L1, YTHDF2, ZBTB18, TFAP2C, RAB14, CH507-9B2.9, RP11-569G9.7, PCMTD1, ZC2HC1A, PPP4R3A, VBP1, MAT2B, RAB1A, GIPC2, PANK1, ZNF273, PPP6C, RPL23, PPP1R2, SPAG16, TSPAN13, CLDN8,
EIF4E, CD9, NDUFA5, MMD, ID4, NPY1R, PREPL, OTUD1, POLR2M, H3-3A, CNTD1, XK, GABARAPL2, NAP1L2, MKRN1, SRSF2, PDCD4, SIAH1, NPTN, CTD-2287O16.1, BTC, CCDC152, MEAF6, CLDND1, HIPK1,
USP6, MRFAP1L1, MYB, UBE2B, RAB6A, RP11-35D5.4, TTC32, RALA, TNFRSF13C, CA13, PHYHIPL, CD1A, RP1-278E11.3, TRIT1, TRAPPC6B, AC025335.1, COIL, CTD-2290C23.1, LRRC1, YTHDC1, GCH1, OARD1, FAM153B, HNRNPH1, C11orf71,
SRRM1, NHLH2, PRRC1, ZNF677, CLCN3, CLDN16, MYLK4, TUSC1, KIF21A, GATM, ZRANB2, SMNDC1, NACA4P, MAP4K5, SRGAP2C, C2orf69, AADACL2, PSMD5, GLCCI1, TMPRSS11GP, P2RY1, RUNDC3B, CLINT1, SNIP1, LSM14A,
ZBTB6, RHNO1, TMEM128, PAQR3, UBE2E2, GJA1, AXIN2, EEF1AKMT2, SLC19A2, ZBTB43, H3-3B, GLTP, ACADL, IER3IP1, SMIM13, CDC42SE2, FBXO3, SH3BP2, PPM1B, LDLRAD3, SLC22A5, CLPX, FAM153A, MOB1B, FBXW7,
NAB1, GAL3ST4, OTUD7A, ARHGEF35, ARGLU1, PEX11B, RIOX2, CHPT1, YTHDF1, RCOR3, UBE2N, RAB40B, ZNF711, MTHFD2L, MBTD1, KLRF2, RERGL, RWDD4, FAM204A, CD1E, OBI1, CARNMT1, C1orf56, RALYL, SLC22A3,
HAL, ZNF548, SS18L1, TIFA, CCL15-CCL14, STXBP3, KMT2E, CLEC2A, AC005251.3, KDM2B, ETFBKMT, RABL2A, PPP3CB, GLB1L3, CPEB2, EAF1, CNTNAP3B, NADK2, MTMR11, EGLN1, RAB2B, BMP7, BCL11B, TAPT1, RMI1,
NDFIP2, ENDOU, PPP1R14C, AC002310.17, SUMO2, RFFL, IKZF5, C10orf88, ANKRD62P1, RAB28, MAGT1, CUL4A, SMIM14, MBIP, NEIL2, RAB3D, RNF149, ARL6IP6, PLEKHF2, CTDSPL2, ALG13, MYO6, NEBL, ATF1, RAMAC,
PRKAA1, LEPR, ARHGAP12, MAF, MTND5P26, SHTN1, SUMO1, GCA, ZNF550, ZFP14, CNOT6, RMND5A, CHRFAM7A, FOXQ1, C5orf15, REEP1, LRRC75A, ZNF418, PCDHB4, PCMTD2, MTCO2P11, LMBRD1, INSYN2A, AL928654.7, GTF2IP1,
ATP6V1A, TSNAX, LSM11, STK24, HMGN3, DZANK1, CDX4, MIER3, KLHL12, IMPACT, SPCS1, NMNAT3, MANSC1, WIF1, GHITM, HESX1, ZNF772, TULP4, KLRA1P, HNRNPR, SLC49A4, AK7, SNX16, LRIT2, RWDD3,
FAM135A, ANGPTL5, USP32P1, AFTPH, CPEB3, BPIFC, WTAP, ADSS2, C1orf52, OR7E28P, BORCS7, IQANK1, LNPK, TNFRSF19, P2RY14, REST, PTMA, HOXA3, HEY2, RTN1, ARFIP1, SLC15A1, HECA, LAPTM4A, L3MBTL4,
SELENOT, UBE4B, N4BP2L1, PI4K2B, PHF10, RAB21, VPS36, SRP9, BCAP29, GNAI1, YPEL2, TMEM9B, GALNT1, GRSF1, GRIP1, MTATP6P26, ANKRD42, LRIG2, RAB6D, SEH1L, WDSUB1, TMX1, CPS1, PGGT1B, CCDC117
